retina development in camera-type eye
Canis lupus familiaris, Gene Ontology annotations

The process whose specific outcome is the progression of the retina over time, from its formation to the mature structure. The retina is the innermost layer or coating at the back of the eyeball, which is sensitive to light and in which the optic nerve terminates.

Identifier: GO:0060041
Synonyms: retina development in camera-style eye
Parent terms: is a animal gross anatomical part developmental process; part of camera-type eye development
Child terms with annotated genes: retinal pigment epithelium development (4); neural retina development (22); retina morphogenesis in camera-type eye (22); retina vasculature development in camera-type eye (6)
Aspect: biological process
Evidence codes: IBA biological aspect of ancestor; IEA electronic annotation; ISS sequence or structural similarity

Genes annotated directly (4):
- PAX4 (paired box 4): involved in, IBA
- PDE6A (phosphodiesterase 6A): involved in, IBA
- PDE6B (phosphodiesterase 6B): involved in, IBA
- SOX9 (SRY-box transcription factor 9): involved in, ISS

Genes annotated directly: involved in, IEA (6):
CALB1, CHD7, DCX, LHX1, SLC1A1, ZNF513

Genes annotated directly: involved in, IBA; IEA (4):
- RD3 (RD3 regulator of GUCY2D)
- RP1 (RP1 axonemal microtubule associated)
- SAXO6 (stabilizer of axonemal microtubules 6)
- RP1L1 (RP1 like 1)

Further genes annotated to more specific terms (30):
ATOH7, RDH13, RPGRIP1L, HIPK2, CLDN3, USH1C, MED1, PROM1, PROX1, TBC1D32, CLDN19, THY1, PDGFRB, PDGFRA, SDK2, LRP5, ZHX2, RPGRIP1, RS1, SAMD7, TFAP2B, BMPR2, TGFB2, SMARCD3, CRB1,
COL4A1, FZD4, NRL, PTF1A, CRB2
